Transcription factor: Hivep2 (human immunodeficiency virus type I enhancer binding protein 2)
Species: Mus musculus
Database: TFLink, small- and large-scale evidence

Targets (2):
- Bglap2 (bone gamma-carboxyglutamate protein 2)
- Pparg (peroxisome proliferator activated receptor gamma)
